Organism: Rattus norvegicus
Source: Gene Ontology annotations
Aspect: biological process
Evidence codes: IEA electronic annotation; ISO sequence orthology

Genes annotated directly (6):
- Agt (angiotensinogen): acts upstream of, ISO
- Agtr1a (angiotensin II receptor, type 1a): acts upstream of, ISO
- Apoa1 (apolipoprotein A1): involved in, ISO
- Apoe (apolipoprotein E): involved in, ISO
- Ces1d (carboxylesterase 1D): involved in, ISO
- Stard4 (StAR-related lipid transfer domain containing 4): involved in, IEA; ISO

Further genes annotated to more specific terms (19):
Scp2 Abcg1 Sec14l2 Cyp7a1 Srebf2 Paqr3 Qki Fdps Scap Mbtps2 Mir182 Srebf1 Abcg4 Mir96 Gnai1 Mapk1 Prkaca Fgf1 Npy1r

GO term: positive regulation of cholesterol metabolic process
Any process that increases the rate, frequency, or extent of cholesterol metabolism, the chemical reactions and pathways involving cholesterol, cholest-5-en-3 beta-ol, the principal sterol of vertebrates and the precursor of many steroids, including bile acids and steroid hormones.
Identifier: GO:0090205
Parent terms: is a positive regulation of steroid metabolic process; is a positive regulation of small molecule metabolic process; is a regulation of cholesterol metabolic process
Regulates: positively regulates cholesterol metabolic process
Child terms with annotated genes: positive regulation of cholesterol biosynthetic process (19)
